Compound: GUANFACINE
Species: Homo sapiens
Database: DSigDB
Evidence: PubChem bioassay activity

Targets (4):
- CYP2D6 (cytochrome P450 family 2 subfamily D member 6 (gene/pseudogene)): Potency 0.1259 uM
- EHMT2 (euchromatic histone lysine methyltransferase 2): Potency 12.5893 uM
- CYP3A4 (cytochrome P450 family 3 subfamily A member 4): Potency 12.5893 uM
- CYP2C19 (cytochrome P450 family 2 subfamily C member 19): Potency 0.2512 uM
